Organism: Rattus norvegicus
Source: Reactome, Enrichment Map gene sets
Note: members projected from human orthologs

Genes (990):
Zfp703, Topbp1, Zfp141, Ywhag, Rbbp5, Dnmt3b, Rragd, Psip1, Med31, Mapk14, Ppp2r1a, Tfap2a, Zfp458, Zfp18, Mybbp1a, E2f8, Rara, Nelfb, Rora, Smarcd3, Tasor, Lmo3, Snrpf, Psmd3, Parp1,
Zfp704, Gsr, Taf7, Rbl1, Psmc3, Thoc7, Supt16h, Lsm11, Kmt2b, Ercc2, Nup133, Kmt2c, Mterf1, H2ac4, Nup62, Smarcb1, Ube2i, Psmb5, Nup35, Gtf3c3, Ago2, Tcf7, Ppm1a, Polr1g, Crcp,
Scml2, Cox7a2, Gtf2h2, Polr2g, Ppp1r13b, Zfp563, Upf3b, Taf1, Srrt, Cdk7, Gtf2h1, Elf2, Cox4i1, Myc, Ice1, Tbx5, Zfp804b, Zfp496, Snrpe, Aaas, Srsf9, Foxo3, Cnot6, Nelfe, Thrb,
Tgfb1, Actl6b, Kansl2, Zfp112, Pcgf2, Taf5, Cnot12, Zkscan1, Pip4k2a, Hnf4a, Psmb6l1, Gtf3a, Zfp78, Ints6, Zfp950, Zfp770, Tdg, Atm, Cstf2, H2bc12, Akt1, Polr3k, Phc1, Zfp385a, Zfp939,
Psmc1, Cnot9, Polr3e, Polr3gl, Mapkapk5, Polr3c, G6pd, LOC102546572, Med13, Nr1h2, Tarbp2, Bnip3l, Gtf3c2, Ccnd1, Zfp869, Suv39h1, Nup153, Maml3, U2af1, Polr1f, Zfp382, Zfp696, Zscan25, Brip1, Rnf34,
Zfp786, Atf7ip, LOC102547287, Ppargc1b, Kat8, Ints4, Zfp52, Hcfc1, Zfp775, Atad2, Epc1, Nup188, Cdk5r1, Gadd45a, Nr3c1, Sin3b, Mapk3, Phf20l1, Hdac10, Zfp446, Zfp169, Csnk2a1, Cdkn1a, Tnrc6a, Phc2,
Polr3d, Runx3, Znf773, Nabp1, Coxfa4, Gls2, Ttc5, Nr6a1, Ctdp1, Taf4, Smarca2, Lamtor1, Foxo6, Zfp950l4, Chd3, Mllt1, Psmd1, Sgk1, Daxx, Usp7, Hdac9, Wwox, LOC120094816, Zfp708, Cga,
Psmd2, Tsc2, Ar, Plk2, Zfp799, Ints7, Lef1, Zfp470, Zfp354a, Aurka, Nr2e1, Zfp658, Bdp1, Dek, Taf9b, Cox8c, Zfp715, Zfp77, Ajuba, Psma5, Hist1h2bc, H2aj, Ell2, Lamtor4, Smad4,
Rabggtb, Rnps1, Cnot10, Akap8l, Usp2, Npas4, Nr2c2, Btg2, Znf354b, Serpinb13, Dnmt1, Zfp160, Gtf2h3, Zfp189, Snw1, Men1, Polr2e, Ube2d1, Wdr82, Ddit4, Nr2f1, Ercc6, Zfp317, Psmd13, Nr1h3,
Taf10, E2f6, Gtf2b, Kat6a, Cox5a, Nup43, Tp53rka, Arnt, Kansl1, Prmt5, Prkab2, Ash2l, Rictor, Mapkap1, Ints10, Taf11, Taf4b, Cox7b, Tp63, Cpsf1, Lmo2, Ncbp1, Zfp143, Polr3f, Cdk5,
Nudt21, Cdk1, Rad50, Lamtor3, Prkaa1, Esr1, Dnmt3a, Zfp267, Pbrm1, Maged1, Sp1, Zfp54, Ints2, Adrm1, Ints11, ENSRNOG00000069512, Cdk9, Dna2, Zfp950l11, Znf845l-ps1, Zfp629, Tpx2, Nbn, Ppp2cb, Zfp706,
Znf431l2, Aebp2, Sympk, Supt6h, Gtf3c1, Ywhah, Cnot6l, Ring1, Ccnb1, Rptor, H2bc27, Sirt3, Tfdp1, Nr4a2, Ywhae, Smyd2, Clp1, Jmy, Zfp688, Tbp, Zzz3, Foxp3, Zfp808l3, Polr2a, Pax5,
Cbx5, Actb, Zfp202, Polr2b, H2ac18, Zfp74, Cox6c, Bmi1, Nup205, Psmc5, Maml2, Lhb, Supt5h, Nup42, Psma7, Cnot11, Phf20, Prdm5, Polr1h, Pip4p1, Sf3b1, L3mbtl1, H2bc1, Hdac2, Hus1,
Nuak1, Eloa-ps3, Gtf2h5, Kansl3, Smarca4, Cdc25c, Sec13, Esr2, Ssu72, Casc3, Rabggta, Leo1, Eaf1, Taf6, Zfp472, Med1, Pgr, Rpa2, Ppp2ca, LOC120097531, Taf2, Ldb1, Cdk2, Med14, Cts7l2,
Rffl, Mbip, Phf19, Pcna, Polr1a, Cdc73, Tfb2m, Gtf3c6, U2af1l4, Hist1h2bq, Supt4h1, Magoh, Taf13, Gtf3c4, Brf1, Nr4a1, Ywhaz, Rbm8a, Chek1, Rheb, Prkab1, Nup37, Chd4, AC109542.1, Ccnd3,
Ints14, Psma1, Mapk11, Polr1c, Sesn1, Snrpg, mt-Co1, Gls, Polrmt, H3c15, Nup58, Mcrs1, Mapk1, Ccnk, Eloa, Ndc1, Prdx5, Src, Tfap2e, Prdx1, Zfp273l-ps1, Tasp1, Gpi, Mta3, Eloa-ps1,
Psmd7, Ddx39a, Cnot4, Pparg, Trim33, Zfp473, Tbl1x, Rbbp7, Zfp455l1, Snrpb, Zfp710, Runx1, Ncoa2, Rpa3, Zfp398, Zfp867, Phax, Chm, Nr3c2, Gps2, Taf1b, Cstf2t, Mtor, Cox7a2l, Nr1d2,
Mdm4, Ipo8, Med30, Tfdp2, Dicer1, Hnf4g, Zfp773-ps1, Kat5, Mbd3, Tead3, H2ab2, Zfp846, Gtf2a1, Rfc5, Ubtf, Hdac3, Mdm2, Nup155, Rrp8, Ppp2r1b, Kat2b, Srsf3, Znf426, Tgif1, Sirt1,
Ell3, Ttf1, Zc3h8, Hdac4, Gatad2a, Cox6b2, Zfp748-ps1, Nup85, Rorb, Gpx2, Zfp1, Slc38a9, Top3a, Actl6a, Tfam, Prr5, Zfp13, Zfp780b-ps1, Slu7, Trim28, Txnrd1, Rrn3, Cnot3, Zfp157, Zfp839,
Ccnh, Ints5, Nr0b1, Cavin1, Prkra, Zfp689, Tfap2c, Gtf2e1, Zfp709l1, Cox6b1, Snapc1, Polr2j, Taf12, Polr3h, Tada3, Cnot8, Rae1, Hdac11, Cited4, Zfp655, Polr2i, Nr2c1, Rad1, Higd1c, Thra,
Polr2d, Ddx21, Zfp37-ps1, Cdc40, Pcf11, Eaf2, Slbp, Ints9, Psmd11, Zkscan7, Hipk1, L3mbtl2, Nr0b2, H4c1, Ywhab, Zfp58, Eed, Cnot1, Ncoa4, Cited2, Polr1e, Snapc3, Ezh2, Pou2f1, Ctsl,
ENSRNOG00000066475, Ctsk, Pagr1, Ing2, Nr2f6, Thoc2, Chek2, Ccnd2, Ssrp1, Plk3, Snapc4, Zfp868, Polr3a, Fyttd1, Nedd4l, Hdac1, Pml, Mre11, Polr3b, Phf1, Psmd6, Rybp, Ercc3, Rxrb, Zfp866,
Ago1, Rad17, Ncor2, Zfp717, Aurkb, Crebbp, Psmc4, Rorc, Ncoa3, Kdm5b, Zfp12, Zfp612, Nabp2, Rfc3, Smarcc2, Ppara, Psma6, Wwtr1, Foxo4, Gata3, Bod1l1, Rxrg, Mllt3, Zfp386, Tfap2d,
Paf1, Meaf6, Ppp2r5c, Tp53, Arid1a, Smarcd2, Ranbp2, mt-Co3, Tbl1xr1, Rfc2, ENSRNOG00000069557, Nup160, Tpr, Ep300, Kmt5a, Arnt2, Ctnnb1, Psmb7, Rhno1, Ubbl1, Abl1, Cdkn1c, LOC120097457, Arid1b, Cited1,
Zfp748, Skil, Esrrb, Sgf29, Ints8, Sesn2, Srsf11, Rnf111, Pou4f2, Hcfc2, Cox5b, Txn1, Pdpk1, Igfbp3, Ehmt1, Esrra, Med24, Nr5a1, E2f4, Zfp111, Rraga, Cpap, Ago3, Cpsf3, Psmc6,
Tcf7l2, Rprd1a, Mta2, Nr1d1, Prkag3, Ccna2, Srsf2, Rprd1b, Cxxc1, H2ax, Zfp870, Tada2a, Psmb2, Skic8, Cdk12, Zfp110, Smad3, Ccnc, Zfp606, Smad7, Tead1, U2af2, Nr4a3, Kmt2a, Ppard,
Cpsf6, Zfp445, Cbx6, Zfp94l1, Gata2, Eloa2l, H2ac10, Ago4, Steap3, Tnrc6c, Thoc5, Zfp248, Tcf7l1, Csnk2a2, Ice2, Tcf3, Ski, Ints12, Rsl1, Zfpm1, Zfp286a, Zfp583, LOC148004472, Ccne1, Ing5,
Zfp764l1, Psmd12, Esrrg, Cycsl3, Tal1, Zfp68, ENSRNOG00000067347, Atr, Pou4f1, Atxn3, Tsn, Taf1c, Rmi1, Zfp788, Smarce1, Elf1, Zik1, Ubb, Mnat1, Thoc6, Akt2, Foxo1, Giot1, Polr2f, Rad9b,
Psmb6, Smad2, E2f7, Zfp212, H3f3b, Phc3, Hist1h2bo, Nr5a2, Wdr5, Jarid2, Taf8l1, Med10, Rxra, Atp1b4, Psma4, Hdac8, Smarcd1, Kat2a, Zfp133, Med16, Nup98, Zfp184, Mtf2, Zfp599, Pcgf5,
Dyrk2, Elob, Smurf1, Tead4, E2f5, Pip4k2b, Gtf2a2, Ehmt2, Psmb3, Zfp667, Pom121, Nup54, Znf846, Lsm10, Yeats4, Zfp534l2, Brd1, Prkag2, Setd1b, Magohb, Nup88, Papola, Zfp668, Stk11, Cox6a1,
Ppp1r13l, Nup107, Cox7c, Pphln1, Zfp180, Fip1l1, Taf9, Zfp282, Yeats2, Cbx2, Zfp605, Zfp560, Foxg1, Zkscan8, Gsk3b, Zfp263, Zfp617, Lamtor5, Rfc4, Sesn3, Cstf3, ENSRNOG00000066901, Ddx39b, Nr1i2, Sarnp,
Cbfb, H2az2, Rad9a, Cbx8, Ran, Taf1a, Brca1, Nr2e3, Ccna1, Znf750, ENSRNOG00000067761, Rngtt, Srsf5, Rmi2, Prmt1, mt-Co2, Rragb, Npm1, Zfp790l2, Tcf12, Paxip1, Gtf2f1, Prdx2, Rarb, Zfp566,
ENSRNOG00000062927, Cpsf4, Zfp239l1, Cpsf7, LOC120098305, Setd1a, Taf7l-ps1, Psmb4, Zfp641, Ccnt1, LOC134478826, Zfp746, Ppargc1a, Taf1d, Znf740, Zfp664, Cox4i2, Banp, Brpf1, Setdb1, Cdk13, Zfp324, Rnmt, Bard1, Zfp951,
Pabpn1, Ncoa1, Pip4k2c, Ncbp2, Smurf2, Psma2, Gatad2b, Cycsl2, Psmc2, Zkscan5, Ogt, Dhx38, Med17, Thoc3, Kctd1, Ell, Nup210, Nup214, Tnrc6b, Nelfa, Eif4a3, Prkag1, Cbx3, Ccne2, Cdk8,
Med4, LOC108348302, Noc2l, Ubc, Ywhaq, Lbr, Brf2, Ccnt2, Map2k6, Nr1h4, Med23, Blm, Exo1, Nelfcd, Baz1b, Hdac5, Atrip, Furin, Akt3, Polr2c, Zfp764, Cstf1, Zfp39, Tp53bp2, Bax,
Psma3, Polr1b, Tgif2, Psmb1, Ctr9, Nup50, Aff4, Rprd2, Ints13, Rnf2, Mta1, Tp53rkb, Psmd8, Gtf2e2, Polr3g, Dr1, Pidd1, Med6, Chtop, Srsf7, Mphosph8, Tfap2b, Krabd3, Smarcc1, Alyref,
Smarca5, Cycs, Sfn, Rb1, Med27, Wrn, Zfp2, Nup93, Cpsf2, Csnk2b, Bmal1, Taf15, Med20, Tmem219, Zfp213, Yaf2, Notch3, Pou2f2, Zfp483, Cbx4, Gtf2f2, Eloc, Tead2, Srrm1, Myo1c,
Sumo1, Zfp354c, Ints1, Rpap2, Notch4, Rps27a, Zfhx3, Ptpn11, Tsc1, Poldip3, Psmd14, Zfp647, Zfp455, Tigar, Zfp394, Mga, Casp2, Cox6a2, Iws1, Cnot7, Tp73, Zfp954, Tsnax, Med12, Rbpj,
Snapc2, Cdkn1b, Maml1, Cox8a, Gata1, Mbd2, Yap1, Brpf3, Suz12, Cnot2, Srsf1, Zfp26, Zkscan3, Zfp707, Sin3a, Ccng1, Pin1, Vdr, Pcgf6, Cradd, Cdk6, Kat14, Gtf3c5, Zfp90, Nr1i3,
Snrpd3, Rbbp8, Tcea1, Rarg, Morc2, Mlst8, Rpa1, Ints3, Nrbf2, Rragc, Max, Itch, Ube2d3, Brd7, Zkscan4

Pathway: Gene expression (Transcription)
Identifier: R-RNO-74160.1
